# chemical compound accumulation: increased (N-ribosylnicotinamide)

Organism: Saccharomyces cerevisiae S288C
Source: Saccharomyces Genome Database phenotype annotations

Genes whose perturbation gives this phenotype (5):
- POF1 (nicotinamide-nucleotide adenylyltransferase): null, classical genetics, increased intracellular levels, in addition to increased release PMID:24759102
- PHO84 (phosphate transporter PHO84): null, classical genetics PMID:21349851
- PHM8 (bifunctional nucleotidase/lysophosphatidic acid phosphatase): overexpression, classical genetics, significant increase in intracellular nicotinamide riboside (NR) concentration relative to wt PMID:41999890
- FUN26 (nucleoside transmembrane transporter FUN26): null, classical genetics PMID:21349851
- NPY1 (NAD(+) diphosphatase): overexpression, classical genetics, significant increase in intracellular nicotinamide riboside (NR) concentration relative to wt PMID:41999890

Parent terms: is a chemical compound accumulation: increased
